Curated Gene Ontology annotations of one organism
Evidence codes: ISS sequence or structural similarity

mitochondrial inner membrane (cellular component, GO:0005743)
- MT-CYB (Cytochrome b): located in, ISS

Organism: Moschus moschiferus
